Axonal Dystrophy MP:0003225
Mus musculus, Enrichr library MGI Mammalian Phenotype Level 4 2024

Set type: genes associated with a phenotype
Resource: http://www.informatics.jax.org/

Genes (19):
- Lpo (lactoperoxidase)
- Sptbn4 (spectrin beta, non-erythrocytic 4)
- Hgs (HGF-regulated tyrosine kinase substrate)
- Dock3 (dedicator of cyto-kinesis 3)
- Pycr2 (pyrroline-5-carboxylate reductase family, member 2)
- Usp14 (ubiquitin specific peptidase 14)
- Uchl3 (ubiquitin carboxyl-terminal esterase L3 (ubiquitin thiolesterase))
- Uchl1 (ubiquitin carboxy-terminal hydrolase L1)
- Chp1 (calcineurin-like EF hand protein 1)
- Pla2g6 (phospholipase A2, group VI)
- Klc1 (kinesin light chain 1)
- Cacna2d2 (calcium channel, voltage-dependent, alpha 2/delta subunit 2)
- Dst (dystonin)
- Atp8a2 (ATPase, aminophospholipid transporter-like, class I, type 8A, member 2)
- Ctsd (cathepsin D)
- Ighmbp2 (immunoglobulin mu DNA binding protein 2)
- Ube4b (ubiquitination factor E4B)
- Tecpr2 (tectonin beta-propeller repeat containing 2)
- Slc12a6 (solute carrier family 12, member 6)
